Phenotype: utilization of carbon source: normal (ethanol)
Species: Candida albicans SC5314
Database: Candida Genome Database phenotype annotations
Parent terms: is a utilization of carbon source: normal

Genes whose perturbation gives this phenotype (3):
- CAT8 (DNA-binding transcription factor): null, homozygous diploid, classical genetics PMID:19700635
- ADR1 (DNA-binding transcription factor): null, homozygous diploid, classical genetics PMID:19700635
- GAL4 (galactose-responsive transcription factor): null, homozygous diploid, classical genetics PMID:17540568
